Organism: Homo sapiens
Source: miEAA, GO Annotations indirect mature

microRNAs (99):
- hsa-miR-20a-5p
- hsa-miR-605-5p
- hsa-miR-106a-5p
- hsa-miR-6805-3p
- hsa-miR-548aw
- hsa-miR-192-5p
- hsa-miR-6893-3p
- hsa-miR-302d-3p
- hsa-miR-520c-3p
- hsa-miR-605-3p
- hsa-miR-3714
- hsa-miR-331-3p
- hsa-miR-302b-3p
- hsa-miR-4450
- hsa-miR-302a-3p
- hsa-miR-3924
- hsa-miR-526b-3p
- hsa-miR-548aj-5p
- hsa-miR-6857-5p
- hsa-miR-590-3p
- hsa-miR-431-5p
- hsa-miR-302c-3p
- hsa-miR-17-5p
- hsa-miR-4295
- hsa-miR-8059
- hsa-miR-4517
- hsa-miR-21-5p
- hsa-miR-4775
- hsa-miR-6810-3p
- hsa-miR-4650-3p
- hsa-miR-302e
- hsa-miR-301b-3p
- hsa-miR-92a-2-5p
- hsa-miR-6876-3p
- hsa-miR-4668-3p
- hsa-miR-379-5p
- hsa-miR-656-3p
- hsa-miR-626
- hsa-miR-4451
- hsa-miR-454-3p
- hsa-miR-519d-3p
- hsa-miR-541-3p
- hsa-miR-1228-3p
- hsa-miR-6801-3p
- hsa-miR-4471
- hsa-miR-491-5p
- hsa-miR-93-5p
- hsa-miR-6134
- hsa-miR-548x-5p
- hsa-miR-6769b-5p
- hsa-miR-370-3p
- hsa-miR-520d-3p
- hsa-miR-548f-5p
- hsa-miR-1277-5p
- hsa-miR-19a-3p
- hsa-miR-190a-3p
- hsa-miR-520e-3p
- hsa-miR-519b-3p
- hsa-miR-373-3p
- hsa-miR-3134
- hsa-miR-5691
- hsa-miR-6773-3p
- hsa-miR-130a-3p
- hsa-miR-4803
- hsa-miR-1246
- hsa-miR-8055
- hsa-miR-3672
- hsa-miR-548g-5p
- hsa-miR-1468-3p
- hsa-miR-654-5p
- hsa-miR-519c-3p
- hsa-miR-3185
- hsa-miR-519a-3p
- hsa-miR-92a-3p
- hsa-miR-106b-5p
- hsa-miR-129-5p
- hsa-miR-5011-5p
- hsa-miR-512-3p
- hsa-miR-339-5p
- hsa-miR-301a-3p
- hsa-miR-3666
- hsa-miR-3912-5p
- hsa-miR-124-3p
- hsa-miR-19b-3p
- hsa-miR-6769a-5p
- hsa-miR-372-3p
- hsa-miR-20b-5p
- hsa-miR-520a-3p
- hsa-miR-1197
- hsa-miR-548c-3p
- hsa-miR-6757-3p
- hsa-miR-520b-3p
- hsa-miR-6748-3p
- hsa-miR-335-3p
- hsa-miR-624-3p
- hsa-miR-130b-3p
- hsa-miR-4524a-3p
- hsa-miR-6864-3p
- hsa-miR-3529-5p

microRNA set: type I pneumocyte differentiation (GO:0060509)
